Kinase: AMPKA1 (protein kinase AMP-activated catalytic subunit alpha 1)
Species: Homo sapiens
Database: KEA3, The Kinase Library library
Content: substrates predicted from peptide-array kinase motifs

Predicted substrates (811):
PIGB, KLC4, SUCO, SLC18B1, SHROOM2, KANK1, ECT2, NEURL1B, ARHGAP21, WDFY3, ADD3, YJU2B, DCUN1D4, JAKMIP2, NEB, KIF1C, CEP170, SH3RF3, NAV3, USP13, SCLT1, PAK6, FADD, MKNK1, ZNF318,
GPSM2, SH2D3C, VPS50, PPP1R1B, NAV1, TRIM17, SGO2, MAP3K11, AEBP2, STRADA, ITSN2, PI4KA, PHC3, KRAS, EP300, SHTN1, PTPN21, PLEKHA3, PABIR2, EPB41, LARP1, CTR9, BRCC3, ZFP91, ATOSB,
PLEKHH2, MID1, PKLR, TACC1, RANBP2, CRTC2, CDK13, TERF2IP, MTCH1, PPP6R3, ZFP90, UBR1, TNS1, BCL9L, KCNN2, TTLL11, REEP3, RASSF4, SLC9A5, PARP1, HMGXB4, BDP1, ZMYM4, PSD4, TBC1D10C,
TBX15, OSBPL6, DOK3, POM121C, SETD1A, POU5F1, RAB18, FAM91A1, PNPLA2, TJP2, NOP56, CHERP, AMOTL1, MATR3, CAVIN2, GPR15, FHIP1B, TP53BP1, SLC39A3, MTMR3, IQGAP3, MAP3K2, GRK7, TRAK2, PLD1,
CDC5L, APBB2, PLIN5, SRSF10, MLLT10, TMC6, NLRP3, TRAPPC10, ITSN1, CAMKK2, TP53RK, ARAP3, ROBO1, RERE, PRR5, MSN, FGF1, KCNA5, HNF4A, PPM1H, SUGP2, CLK2, HDGFL2, UBA1, SH2B3,
DOCK5, FCMR, PHKA2, ULK1, PALM2AKAP2, ARHGEF28, PHLDB2, SECISBP2L, EPB41L4A, GNL3L, MTSS1, GIT2, MTCL1, RBM22, GEM, SELENON, VIPAS39, SRGAP2, DAAM2, SCN11A, KIAA1614, DNPEP, JMJD1C, TOP2A, SUPT6H,
RFFL, EZH2, DSP, PPP1R12B, CCDC88A, SLC39A10, USP40, RNF223, RAP1A, FOXO1, PHKA1, SF1, PDE11A, NHS, FGD6, MACF1, SRGAP3, PTPN1, MBOAT7, MZT2A, RABEP1, SPAG5, HUWE1, TLN1, PELI1,
OSBPL3, RCSD1, MB21D2, WDCP, TBC1D22B, TPH1, MAP1S, MAP3K20, PANK2, PRKAG2, REEP4, LSR, DMXL2, RALA, SPHK2, CEP170B, NEK6, ZNF337, WASHC2C, MAP7D1, PAPOLG, ARHGEF12, PLK1, ZRANB1, WDR7,
CEP57, TAB2, APC2, TFAP2A, RRAD, KCNK9, PLEC, MAST4, FHOD3, LIPE, ATP1B4, WNK1, SORBS2, PRKD1, PTPDC1, MAPKAP1, YLPM1, ARHGEF17, MEPCE, KLC2, SRSF2, ARHGAP15, FAM53B, PPFIBP1, CLVS2,
LYAR, SYTL1, PIKFYVE, TRA2B, RIN2, RARG, HTT, WIPF2, CUL4A, KCNA2, TOR4A, OSBPL11, LRRK2, SYN3, MGLL, MSH2, SLC8A2, ZNF462, METTL3, BSDC1, SYN2, SCN8A, FLNA, CERT1, PRKDC,
INCENP, EPN2, ZFYVE9, DDX28, LIN9, PIK3R1, SYT6, DUSP7, PYGO2, PRAM1, TRAK1, MYO9B, DNAJC21, ADCY6, CDC42EP4, SLC45A4, RECQL4, MAST3, FAM50A, KIAA1217, DCAF10, CCDC88B, MSANTD4, ABLIM3, PEX1,
GGA2, KIDINS220, ITPRID2, NFATC1, TNFRSF11A, SMTN, EIF4G1, LYSMD1, ARHGAP27, PCTP, RNF157, LONRF1, CDR2, PIM3, SAXO6, GFAP, SACK1B, GOLGA5, SENP6, DOCK2, SPECC1, CD22, LYST, ARHGEF2, CAPN2,
MTSS2, DOP1A, RAPGEF2, THOC2, MAP4K3, CGN, GABRB1, BMPER, ADGRG7, DAPK2, SKIC2, CPSF4, ZNF609, NCKAP5L, TP53BP2, KRCC1, PDE3A, MAPKBP1, CUL5, BMX, CADPS, NFIC, TBC1D1, ATXN1, EXOC1,
MTUS1, CLIP1, XAF1, PRRC2A, STAT2, ARHGAP39, TRPM7, CDKN1C, TRPS1, ZBTB44, KIF13A, HMGB1, SLC4A2, DHX36, STRN3, MYO19, CBY1, ARHGAP32, CDKN1A, DST, YTHDF2, NOL10, PCNT, ASPM, PIK3R4,
PTPN7, CHD8, FRMD8, RALGAPA1, RAB3GAP1, HMGCR, EVL, BICC1, PPIP5K2, MIIP, HDAC4, TNFRSF10A, ZFC3H1, MTMR12, PKP1, MPIG6B, RAP1B, MYOM3, PIK3R5, SPEG, IQGAP2, MEFV, DGKZ, TRAPPC14, KDM3B,
TAPT1, LMO7, ATF1, DLGAP4, HNRNPU, PREP, RHBDF2, BRD1, AKAP12, CTDSPL2, NDEL1, FRMD4B, PATL1, PIP5K1B, EPS8L1, RPAP3, TCF20, HDAC5, SENP2, GFPT2, ARHGAP19, OTOP3, BLTP2, INTS3, ZNF394,
TMEM40, IRS1, TRPM2, LRRC47, CTDP1, KDM5C, GPHN, LURAP1, PLA2G4C, REM2, KCNK18, PLEKHA5, PRKD2, PPP1R1A, CDK17, PDE3B, SGSM1, SYTL2, KCNB2, ALS2, CUX1, WDR81, ACACB, HDAC8, CEP112,
PPP1R12C, CDC25C, SACK1G, MCOLN2, BAZ2B, TKFC, NIN, LNX1, BAIAP2L2, JPH3, RPTOR, AKAP6, RASAL3, PRDM2, STXBP5, SH3BP4, SENP7, NF1, TP53I11, JCAD, FRMPD3, APTX, GPR174, FAM171B, STAR,
SPN, KCNH2, RIMS3, KANSL1L, GAS2L1, RIMS2, PDE7B, TMEM9B, CAMKK1, CCDC18, PTPN5, SLK, MDC1, UBE2O, MBOAT2, CDKN1B, FAM117B, TMEM100, ATRX, ANK3, PCLO, SOWAHB, THRAP3, CAMK2A, USP34,
MTCL2, KCNK2, NCOR1, CDCA2, MLPH, LRFN1, ARHGEF7, HERC4, REEP1, RAB11FIP1, ANKRD27, MCM9, ARHGAP30, DONSON, ADGRG2, EI24, H2BC3, SP100, SASH3, LAYN, GRIPAP1, BTBD7, DENND3, SOX9, MSL2,
RPL3, KCNN3, PRM2, WDR44, APC, MLLT3, TACC2, KLC3, GTSE1, EEPD1, NFRKB, CIC, OSTM1, MTMR4, GATA6, FCHO2, RC3H2, DAPK1, RNF111, BCAS3, PRAG1, RPRD1A, DEPDC5, SPG11, TATDN2,
RIMS1, KMT2D, NGEF, MINK1, EDC3, WWC1, GEMIN5, NADK, SETD2, ZNF212, DLC1, CDCA8, STAC2, EPPK1, ARAP2, NFXL1, SSH2, PHF6, DHX15, PPP1R13L, CFTR, KMT2A, ARHGAP17, SOX5, XPO1,
CTNND1, ERBIN, RGS18, PLEKHA6, TRPV1, RPL27A, PRRT3, EIF4G3, MYO18A, RBM14, RSBN1, JAKMIP1, MAP3K7, PDZD7, SMC5, IER3, ARHGAP6, BAHD1, SHANK3, HECW2, NRAS, SNTB2, ADRA1A, GTF3C2, GIGYF1,
DCLRE1C, CLK3, NOP58, IL2RA, SAMSN1, PHC2, PFKFB2, RHPN2, ASH1L, BRWD1, FAM199X, TBC1D14, SLC9A3, MACC1, ENTREP1, ZFP36L2, THOP1, PRPSAP2, SLC14A2, BNIPL, BBX, RAP1GAP, PLEKHM3, TMCC3, NCOA6,
GEMIN2, TBC1D4, AJM1, PLCD3, CDC27, DENND6A, CENPC, WASHC2A, SRCAP, SIRT7, DTX2, NPR1, KIF23, CADPS2, MAST2, ZDHHC5, KCNJ16, NCAPH2, WDR62, TLK1, CDC26, JRK, KANK2, NCK1, NEK3,
HSF1, ZNRF2, KCNK3, TPH2, E2F7, SH3RF1, BMAL1, HDAC7, TASOR, ASPHD1, PSD2, ARHGEF11, REPS1, RGS3, KIAA1210, PPP1R12A, CASP9, ZC3H13, CRYBG3, SLC20A1, CAMSAP2, MISP3, CACNA1C, GRM7, EXPH5,
SSH3, CDK12, POM121, CEP85L, SIPA1, RBM12B, RELCH, TDRP, OSBPL7, AKAP5, LSM7, RGCC, SRRM2, GRIN1, ZNF84, MICALL1, RHBDF1, UQCRC1, TRPC1, NCAPH, AKAP9, PBRM1, CCNY, SYNE2, MCU,
GALNT2, BSN, TTN, CRK, STK3, MRPL17, ARHGAP23, UCKL1, NIPBL, ARHGAP20, AFDN, CDK18, RASIP1, HDAC9, NOAZFP, C2CD2, PTPN3, RIPOR2, PDE4D, MTFR1L, NDUFB7, PRR14, PDZD2, IER2, PITPNC1,
PRKD3, ITGA6, GABRB3, FGD1, MAP1LC3A, PCDH12, MAP7D2, ARHGAP11A, PHETA1, RASGRP2, TNFAIP2, XIRP2, SON, UBR5, DMTN, WDR43, ARHGAP31, NCBP1, PI4KB, CDC25A, NFATC2, TET2, CHKB, CREB1, ZNF692,
PSD3, UVSSA, FAM53C, U2SURP, NAV2, USP8, PDE7A, MID2, APOBEC3B, RALY, HNRNPM, BOD1L1, CDK9, ISCU, HECW1, ENDOG, TPCN1, CDK5R1, FNIP1, ORC1, RUSC2, ATAD2, SPAST, PRICKLE2, UBAP1,
RUVBL2, DYNC1H1, MYLK, FNDC3B, LYL1, BRCA2, SOX6, CKAP5, MYO5B, GPR161, RARA, SLC20A2, MELK, PPP1R1C, PRRC2B, FRYL, PPP1R8, NET1, ARFGEF2, MZT2B, DLG5, RPL13, PPP1R3D, P2RY2, KLHDC7B,
CARMIL2, SP140, TRA2A, OPHN1, DENND4A, DMXL1, MAP3K3, SUPT16H, TAOK1, NCOR2, TERT, KCTD20, SORBS1, NOTCH2, SLC24A2, JMJD6, CDCA7, RBM34, MAP4K1, KIF27, SYN1, P2RY1, SHCBP1, EML4, EIF2S2,
SIPA1L3, SYNJ1, DUSP9, BRAF, NOP2, SSH1, ANKS1A, EPC1, PABIR1, PTH, UBE3A
